Organism: Homo sapiens
Source: Harmonizome dataset TargetScan Predicted Nonconserved microRNA Targets
Set type: microRNA
Association: target gene-microRNA associations predicted using nonconserved miRNA seed sequences
Measurement: association by computational motif search

Genes (341):
DSC1, EFS, GTF2H3, GTF2H1, CDK1, PDLIM5, ANKRD34C, BID, IRF9, EIF4A1, PTPRA, CPED1, GPR6, EPGN, NRAS, ZNF547, CFL2, ORC4, GRM6, KRTAP9-3, RD3, EIF2S3, PSMB9, LOC200726, MITF,
UBE2J1, MRFAP1L1, KDM1B, TMEM177, CYSLTR2, MOXD1, TENT5C, PLEKHG7, EIF4B, MCAM, CCT5, HMGXB3, HES3, MTMR9, CEP44, CCR10, LSM8, FXYD3, FGF5, IFT70A, RTL9, IVL, PRSS12, RAB11FIP2, FAM81A,
ATG3, NKAPD1, ABL1, SLC22A3, INTS5, GRIA3, NUFIP1, BRICD5, CTNND1, GSTM4, NFX1, DUOX1, THRSP, RPE65, CXCR6, CYP27A1, MAML3, AFDN, TMEM231, TMPRSS11A, ISG20, ADIPOR2, NHLRC3, TMBIM1, SLC35B3,
SLC36A4, HBS1L, FBXO24, OSTM1, CCDC40, HIF3A, C14orf119, RDH11, AP1S2, GALNTL6, NPTXR, ADAM19, TNIK, ZDHHC20, PHACTR2, TEX264, FNIP2, MRPS18B, ZBED4, EXOSC6, LRRC57, DHFR2, CCDC170, TTYH1, FGF11,
RAD52, VENTX, CREB3L1, MYLK, PAICS, NAXD, TPRN, SLC35G3, REEP5, RCAN3, HSD3B1, SIRT5, ZNF799, MGAT1, OR2H1, APOBEC4, USH2A, ZNF154, C17orf78, GOLM1, TAF1C, WDTC1, FEZ1, DMP1, SH3BGRL2,
PPT2, STXBP5, RFXAP, NFIA, SETD7, CARMIL3, THAP11, BAGE, PEAK1, SEC14L3, SLC66A3, BFAR, FAM111A, TMSB4Y, PIN4, SOS1, PHC1, ATP2C2, GCNA, CHRNA3, MCTP2, SRGAP2, MDM2, TMEM220, NLRC3,
CYBB, IMPG1, IDH1, SGSM1, NEK4, SLC39A8, DENND5A, TDRD1, NMT2, RBSN, CD80, INHBE, CNTNAP3B, NYAP1, PATE4, PODXL, GORASP1, NOS3, FCGR2C, TFAM, RMI1, SOX7, KRT72, NHLRC2, BNIP2,
PCDHAC1, PWWP2A, POLH, EPB41L2, USP27X, DBX2, TSPAN6, LYVE1, DPP4, SLC6A12, SAMD9, NGFR, PGM3, RBM8A, HTR3A, GAL3ST3, EPM2AIP1, HDHD5, NADK2, PPIC, MCM9, MXI1, ATP8A1, YRDC, LCE1E,
ZNF112, ZNF677, MTO1, DCAF1, ZNF483, WNT2, MRGPRX2, LANCL1, HOXD13, RNF2, SPAG9, FGF17, WSB1, BBOF1, DIPK2B, NINJ2, TIPE2, ZNF473, DGKI, MTUS2, PPP3R1, SRSF7, PIP4P1, IRGQ, MRPS14,
PRMT2, TBX3, RNF34, CSTF2T, PAQR9, MYEF2, IKZF3, ELP5, SPIRE1, ALDH18A1, FCHSD2, KAT7, RSPO2, STIMATE, UBE2D4, COL6A5, IPO7, USP29, RGPD1, APOA5, LACC1, LDB1, FRMD7, SIGLECL1, PLRG1,
HM13, RNLS, GATD3, FCGR2A, RAB3B, CDADC1, ZNF770, WDR48, IRAK3, CD59, UBE2Q1, PRP4K, GPC4, PHF19, MOB3B, SPRED2, AIRIM, ITPRIP, KLK2, DUSP4, SNRNP40, KLHL3, ORAI2, SV2A, GYPE,
ZNF558, PARP14, TTLL3, TCFL5, CHRNB2, SNAI1, LUZP1, PIF1, CHAF1B, OLFM1, GPR85, SLC25A44, CPT1B, YLPM1, SLC35H1, ZDHHC23, RBM19, TSEN2, PIP5KL1, HECW2, EBF3, EXTL1, TFAP2E, FGF18, CAV3,
ZNF766, CLP1, TPH2, ZNF441, ITGB1, RAB3IL1, WNT5B, LRRC8E, GMFB, USP51, HK2, TMCO6, TBC1D12, ANKRD12, HEXIM1, NRF1, SIRT4, OLIG3, PKNOX1, TACC2, ZNF792, IRF6, GRIA4, RSPH4A, TESK2,
CHMP5, LRIF1, BICD2, DNAJC19, PLCH1, SEMA6C, SERBP1, UBE2H, RPL37, SBF2, PHF8, PRR34, XRCC6, XYLB, ROCK1, LOC389831

Gene set: hsa-miR-2114
Link: http://www.targetscan.org/cgi-bin/targetscan/vert_70/targetscan.cgi?mirg=hsa-miR-2114
